Organism: Homo sapiens
Source: miEAA, miRPathDB GO Biological process mature

microRNAs (7):
hsa-miR-30a-5p hsa-miR-494-3p hsa-miR-17-3p hsa-miR-378a-3p hsa-miR-181a-5p hsa-miR-9-3p hsa-miR-550a-3p

microRNA set: Bergmann glial cell differentiation
